# fibroblast growth factor receptor signaling pathway (GO:0008543)

Organism: Caenorhabditis elegans
Source: WormEnrichr library Coexpression Predicted GO Biological Process 2018
Set type: genes predicted for the term from their co-expression with genes already linked to it

Genes (173):
ace-1, ace-2, acn-1, acr-8, acy-1, acy-3, adt-2, aex-3, alp-1, asb-2, asd-2, atgp-1, B0198.3, bar-1, bicd-1, blmp-1, C05C8.7, C14H10.3, C18B2.5, camt-1, catp-1, cdk-14, ceh-18, cpna-1, ctsa-2,
daf-12, deb-1, dep-1, dlk-1, dpy-31, dre-1, dyc-1, dys-1, eef-1A.2, eff-1, egl-13, egl-15, egl-19, egl-44, egl-8, emb-9, eps-8, exc-5, exc-7, F11E6.8, F35H10.10, F43B10.1, F54D1.6, fbl-1, fozi-1,
frm-3, fut-8, gap-1, gas-1, gid-2, gon-1, got-1.2, gpa-17, grh-1, haf-4, haf-9, hda-4, hif-1, him-4, hlb-1, hlh-30, inx-16, jph-1, K02G10.5, kcc-1, kcc-2, kgb-1, kin-1, kin-2, kin-20,
kin-29, kin-36, let-2, let-805, lev-11, lfe-2, lin-14, lin-18, lin-2, mab-31, mans-2, mbl-1, mboa-1, mca-2, mec-5, meic-1, mig-6, mlc-1, mlk-1, mrp-1, mup-2, myo-3, myrf-1, ncr-1, nekl-3,
nep-2, nhl-1, nhr-3, nhr-85, nhx-9, nkb-3, nlg-1, par-1, pat-12, pat-2, pat-4, pde-4, peb-1, pept-1, pgp-10, plc-1, plx-2, pry-1, ptr-4, R07E3.1, rfip-1, rig-6, rpl-11.2, rpl-23A.1, rrc-1,
saeg-1, sdha-1, sem-4, set-30, shn-1, slo-1, sma-5, sma-6, smp-2, snf-3, soc-2, tag-343, tax-6, tmc-1, tni-4, tnt-3, tpa-1, trak-1, tsp-14, tub-2, twk-8, uig-1, unc-13, unc-14, unc-15,
unc-36, unc-43, unc-44, unc-49, unc-52, unc-53, unc-64, unc-68, unc-82, unc-83, unc-89, unc-9, unc-96, vab-10, vab-19, vha-12, vha-16, vha-20, vha-5, Y32F6B.1, ZC190.4, zfh-2, zoo-1
